vinculin binding
Xenopus laevis, Gene Ontology annotations

Binding to vinculin, a protein found in muscle, fibroblasts, and epithelial cells that binds actin and appears to mediate attachment of actin filaments to integral proteins of the plasma membrane.

Identifier: GO:0017166
Parent terms: is a cytoskeletal protein binding
Aspect: molecular function
Evidence codes: ISS sequence or structural similarity

Genes annotated directly (2):
- actn1.S (actinin alpha 1 S homeolog): enables, ISS
- actn1.L (actinin alpha 1 L homeolog): enables, ISS
